Organism: Drosophila melanogaster
Source: Gene Ontology annotations
Aspect: molecular function
Evidence codes: IEA electronic annotation

Genes annotated directly (3):
- FASN1 (Fatty acid synthase 1): enables, IEA
- FASN3 (Fatty acid synthase 3): enables, IEA
- FASN2 (Fatty acid synthase 2): enables, IEA

GO term: phosphopantetheine binding
Binding to phosphopantetheine, the vitamin pantetheine 4'-(dihydrogen phosphate).
Identifier: GO:0031177
Parent terms: is a vitamin binding; is a anion binding; is a modified amino acid binding; is a sulfur compound binding
